sappanchalcone
Homo sapiens, Harmonizome dataset CTD Gene-Chemical Interactions

A member of the class of chalcones that consists of trans-chalcone substituted by hydroxy groups at positions 3, 4 and 4' and a methoxy group at position 2'. Isolated from Caesalpinia sappan, it exhibits neuroprotective and cytoprotective activity. (Chemical Entities of Biological Interest Ontology, CHEBI_66172)

Link: http://ctdbase.org/detail.go?type=chem&acc=C044363
Set type: chemical
Association: gene-chemical associations by manual literature curation
Measurement: association by literature curation

Genes (8):
- BAX (BCL2 associated X, apoptosis regulator)
- BCL2 (BCL2 apoptosis regulator)
- CASP3 (caspase 3)
- CASP9 (caspase 9)
- MAPK8 (mitogen-activated protein kinase 8)
- NFKBIA (NFKB inhibitor alpha)
- RELA (RELA proto-oncogene, NF-kB subunit)
- TP53 (tumor protein p53)
